Disease: XK-related neurodegenerative disease
Species: Homo sapiens
Database: GenCC gene-disease validity submissions
Identifier: MONDO:0018945

Genes (1):
- XK (X-linked Kx blood group antigen, Kell and VPS13A binding protein): strong (x-linked, Labcorp Genetics (formerly Invitae)) PMID:11761473 PMID:20301528; supportive (x-linked, Orphanet)
